# neurotransmitter metabolic process (GO:0042133)

Organism: Homo sapiens
Source: miEAA, GO Annotations indirect mature

microRNAs (3):
- hsa-miR-877-3p
- hsa-miR-92a-3p
- hsa-miR-7-5p
